Gene list: hexose transmembrane transporter activity
Species: Homo sapiens
Database: Harmonizome dataset GO Molecular Function Annotations 2023
Description: Catalysis of the transfer of a hexose sugar, a monosaccharide with 6 carbon atoms, from one side of a membrane to the other. (Gene Ontology, GO_0015149)
Link: http://amigo.geneontology.org/amigo/term/GO:0015149
Set type: molecular function
Association: gene-molecular function associations from curated gene annotations
Measurement: association by literature curation

Genes (17):
SLC2A5, SLC2A1, SLC2A2, PPBP, SLC2A12, SLC2A8, SLC2A4, SLC2A7, SLC2A3, SLC2A11, SLC5A1, SLC60A2, SLC5A3, SLC2A9, SLC2A6, SLC60A1, SLC2A14
